TG(22:0/16:0/24:1(15Z))
Homo sapiens, Harmonizome dataset HMDB Metabolites of Enzymes

Link: http://www.hmdb.ca/metabolites/HMDB46315
Set type: metabolite
Association: protein-metabolite associations by manual literature curation
Measurement: association by literature curation

Genes (34):
APOA1, APOA4, APOA5, APOB, APOC3, APOE, CD36, CEL, CES1, CETP, CPT1A, CPT1B, CPT2, DGAT1, DGAT2, LIPA, LIPC, LIPE, LIPF, LIPG, LPL, MGLL, MOGAT1, MOGAT2, MOGAT3,
MTTP, P4HB, PLB1, PNLIP, PNLIPRP1, PNLIPRP2, PNPLA3, PNPLA4, SLC27A1
